Metabotropic glutamate receptor 8 (mGluR8)
Therapeutic Target Database, literature-reported target

Gene: GRM8
Synonyms: MGluR8a; MGLUR8; Glutamate receptor mGLU8; GRM8
Class: GPCR glutamate
Function: Receptor for glutamate. The activity of this receptor is mediated by a g-protein that inhibits adenylate cyclase activity.

Drugs by highest clinical status
Investigative: 2-Amino-4-phosphono-butyric acid (inhibitor); (R,S)-4-phosphonophenylglycine (agonist); D-AP4 (agonist); AZ12216052 (modulator (allosteric modulator)); CPPG (antagonist); (S)-3,4-DCPG (agonist); ACPT-I (agonist); MAP4 (antagonist); MPPG (antagonist); alpha-methylserine-O-phosphate (antagonist); L-AP4 (agonist); (1S,3R)-ACPD (agonist); [3H]quisqualate (inhibitor); L-CCG-I (agonist); L-serine-O-phosphate (agonist)
